Gene set: LINC01305
Species: Homo sapiens
Database: Enrichr library lncHUB lncRNA Co-Expression
Set type: genes whose expression correlates most with the named gene across public RNA-seq samples
Resource: https://amp.pharm.mssm.edu/lnchub/

Genes (100):
ACAD9, ALG1L1P, AOPEP, APOBEC3B, ARHGEF19, ARHGEF33, ASF1B, ATP1B3, BRME1, CDC7, CDCA4, CDK1, CDKN2A, CENPH, CENPK, CENPU, CENPW, CHAF1A, CHAF1B, COL7A1, CROCC, DMC1, DNAJC9, DSC3, DSN1,
E2F7, EPHX3, EZH2, FAM111B, FANCE, GBX1, GINS2, GINS3, GPR87, HAUS5, HMCES, HSPB1, IFI16, IL20RB, IQCB1, ISY1, KRT15, KRT5, LIG1, LY6K, LYLDT1, MAP3K6, MCM2, MCM3, MCM5,
MCM6, MEI1, MYO3A, NAA50, NASP, NUSAP1, PCNA, PIGX, PITX1, POLD1, POLE2, PTTG1, RAD9B, REEP4, RFC4, RFC5, RHOV, RIBC2, RMI2, RNASEH2A, RNF168, RNF212, RNF227, RPA2, RRM1,
S1PR5, SERPINB13, SERPINB4, SHCBP1L, SLC52A1, SMC1B, SMC4, SOX30, SP9, SYCE2, SYCP2, TAF7L, TCF19, TCP11, TIMELESS, TK1, TLX3, TMPRSS11D, TOPBP1, TP73, TRIM59, WDR53, WDR76, ZNF541, ZWINT
